# Tapentadol

Organism: Homo sapiens
Source: Harmonizome dataset DrugBank Drug Targets
Set type: drug
Association: protein-drug associations by manual literature curation
Measurement: association by literature curation

Genes (8):
- OPRM1 (opioid receptor mu 1)
- HTR3A (5-hydroxytryptamine receptor 3A)
- OPRK1 (opioid receptor kappa 1)
- OPRD1 (opioid receptor delta 1)
- SLC6A2 (solute carrier family 6 member 2)
- UGT1A9 (UDP glucuronosyltransferase family 1 member A9)
- UGT2B7 (UDP glucuronosyltransferase family 2 member B7)
- SLC6A4 (solute carrier family 6 member 4)

Link: http://www.drugbank.ca/drugs/DB06204
